Organism: Dictyostelium discoideum
Source: Gene Ontology annotations
Aspect: cellular component
Evidence codes: IBA biological aspect of ancestor

Genes annotated directly (1):
- ercc1 (DNA excision repair protein 1): part of, IBA

GO term: ERCC4-ERCC1 complex
A heterodimeric nucleotide-excision repair complex that has endonuclease activity specific for bubble structures characteristic of certain DNA lesions. The subunits are known as XPF/ERCC4 and ERCC1 in mammals, and Rad1p and Rad10p in S. cerevisiae.
Identifier: GO:0070522
Synonyms: Rad1-Rad10 complex; XPF-ERCC1 complex
Parent terms: is a nucleotide-excision repair complex
